Gene set: Violence
Species: Homo sapiens
Database: Enrichr library DisGeNET
Set type: genes associated with a disease
Resource: https://www.disgenet.org

Genes (11):
- BDNF (brain derived neurotrophic factor)
- COMT (catechol-O-methyltransferase)
- CSF2 (colony stimulating factor 2)
- CYP2C19 (cytochrome P450 family 2 subfamily C member 19)
- CYP2D6 (cytochrome P450 family 2 subfamily D member 6 (gene/pseudogene))
- DRD2 (dopamine receptor D2)
- DRD4 (dopamine receptor D4)
- LAMC2 (laminin subunit gamma 2)
- MAOA (monoamine oxidase A)
- NR3C1 (nuclear receptor subfamily 3 group C member 1)
- SLC6A4 (solute carrier family 6 member 4)
